Organism: Homo sapiens
Source: Harmonizome dataset GO Biological Process Annotations 2025
Set type: biological process
Association: gene-biological process associations from curated gene annotations
Measurement: association by literature curation

Genes (17):
- ALKBH8 (alkB homolog 8, tRNA methyltransferase)
- ELP5 (elongator acetyltransferase complex subunit 5)
- NAT10 (N-acetyltransferase 10)
- URM1 (ubiquitin related modifier 1)
- ADAT2 (adenosine deaminase tRNA specific 2)
- ELP4 (elongator acetyltransferase complex subunit 4)
- ELP2 (elongator acetyltransferase complex subunit 2)
- TRMT9B (tRNA methyltransferase 9B (putative))
- ALKBH1 (alkB homolog 1, histone H2A dioxygenase)
- MOCS3 (molybdenum cofactor synthesis 3)
- ELP6 (elongator acetyltransferase complex subunit 6)
- KDELR2 (KDEL endoplasmic reticulum protein retention receptor 2)
- CTU1 (cytosolic thiouridylase subunit 1)
- KTI12 (KTI12 chromatin associated homolog)
- CTU2 (cytosolic thiouridylase subunit 2)
- GTPBP3 (GTP binding protein 3, mitochondrial)
- ELP3 (elongator acetyltransferase complex subunit 3)

Set: tRNA wobble base modification
The process in which the nucleotide at position 34 in the anticodon of a tRNA is post-transcriptionally modified. (Gene Ontology, GO_0002097)
Link: http://amigo.geneontology.org/amigo/term/GO:0002097
